Organism: Sus scrofa
Source: Gene Ontology annotations
Aspect: biological process
Evidence codes: IEA electronic annotation; ISS sequence or structural similarity

Genes annotated directly (1):
- RHOA (ras homolog family member A): involved in, ISS; IEA

GO term: beta selection
The process in which successful recombination of a T cell receptor beta chain into a translatable protein coding sequence leads to rescue from apoptosis and subsequent proliferation of an immature T cell.
Identifier: GO:0043366
Parent terms: is a T cell selection; part of alpha-beta T cell differentiation
